# protein unfolding

Organism: Gallus gallus
Source: Gene Ontology annotations
Aspect: biological process
Evidence codes: IBA biological aspect of ancestor; IEA electronic annotation

The process of assisting in the disassembly of non-covalent linkages in a protein or protein aggregate, often where the proteins are in a non-functional or denatured state.

Genes annotated directly (2):
- PEX6 (peroxisomal biogenesis factor 6): involved in, IBA; IEA
- PEX1 (peroxisomal biogenesis factor 1): involved in, IBA; IEA

Genes annotated directly: involved in, IEA (4):
- ANGPTL4 (angiopoietin like 4)
- MYOD1 (myogenic differentiation 1)
- UBXN2B (UBX domain protein 2B)
- UBXN6 (UBX domain protein 6)

Identifier: GO:0043335
Parent terms: is a cellular process
